Organism: Danio rerio
Source: FishEnrichr library GO Biological Process GeneRIF Predicted zscore
Set type: genes predicted for the term from their co-expression with genes already linked to it

Genes (87):
actc2 akt2 amotl2a ascl1b atp1a2a atp2a1 boc cap2 cav1 cav3 cavin4b cdh2 cdon cemip2 chrnd col11a2 col12a1a col18a1a col1a1b col2a1b col4a5 col4a6 dld dlst dmd
dtnba egfl6 fgfr2 fras1 frem3 fzd2 gamt gapdh hoxb4a hoxb8a hoxc9a hsp90aa1.1 hspg2 iars1 inppl1a isl2a itgb1a jam3b ldb3a lrrc39 mef2ca meis1b msrb3 mybpc1 mybpc2b
myf6 myh10 mylpfa myo18aa myo18ab myo1cb neurog1 ngs nme2b.2 notch3 pdlim7 plod1a ppp2r3a rapsn rbm24b rock2a rpl5a rtn4a sgca six1b smad1 smyd1a smyd1b smyhc1 sox9a
stac3 tgfb3 tmod4 tnnt2c tnnt3a trim63a unc45b uqcrb vclb vdac2 vgll4b yap1

Gene list: cardiac myofibril assembly (GO:0055003)
